Organism: Homo sapiens
Source: ChEA3 tissue library, skin
Content: genes co-expressed with the factor in samples of this tissue

Co-expressed genes (300):
HEY1, BARHL2, HOXD13, E2F6P4, HMX1, POU4F1, LBX1, RHOXF1P3, NKX2-5, PRDM13, MNX1, CRYGD, AMOT, ZNF768, RADX, SPDYC, RP6-24A23.6, GBX1, SHISA8, RPS2, HOXB9, ZCCHC12, RP11-345F18.1, IRS4, ZNF703,
SPINK2, GATA4, CSNK1E, RPRM, PDX1, ALKAL1, DHFR, RPS4X, SLAIN1, UTS2R, ESX1, RHOXF1P1, TAS2R2, CDC25A, FOXRED2, PARP1, EXO1, RNF138, CDC7, NUP62CL, CSPG5, CALCB, RPL39, BCOR, IGLVIVOR22-1,
ZNF503, FOXC1, SMIM45, LRFN1, NKX3-2, P2RX2, NTMT2, C19orf81, GPC5, USP1, CRHR1, HAND1, RAC3, HMGN1, ABCC8, CDT1, PYCR2, EPHA7, CYP4F32P, ASB12, BEX2, TOMM20, HOXA5, RBM11, EMX1,
NUP133, RBBP7, RRM2P3, PDXP, GPR27, URAD, HPCAL4, MAZ, SCML1, CKB, NKX2-3, RBBP4, ATP6V0E2, RASGEF1C, PDIA2, HES4, RIPPLY2, C1orf35, RPRD1A, HBQ1, NUP210, PPP1R8, ANKRD34B, KCNJ4, GSTM3P1,
CTB-52I2.4, PLS3, MIEF1, GPR50, COQ8A, DUSP9, EEF1G, ISYNA1, CBY2, NKX2-2, PNMA8A, GLO1, SOWAHA, MZT1, CLEC4F, CIMAP1D, H1-0, GDI1, RPA2, CCDC117, NKX2-4, RPL4, ARF1, RNF40, SNAP91,
DIPK1B, HDAC1, LIN9, EMD, NT5C1A, B4GAT1, DTL, FUZ, ART5, C1QL4, FBXL21P, RFC5, RPSA, PHF6, C2orf72, HOXD10, AP000936.1, PVALB, PYGL, RP11-516A11.1, SMC1A, RP11-415I12.2, GLA, MDK, AGBL5,
DMRT3, CALY, MYBL2, MRPL37, NKRF, BP-2171C21.4, FAM8A3P, KHK, HPRT1, GALNT13, PRPS1, PMAIP1, CA8, ATPAF1, POTEKP, NCAPG2, TNMD, RPL36A, SERBP1, ATF4, LA16C-60H5.7, PKMP2, FLT4, TAF5L, LBR,
COX5BP1, PRR14, NT5C3B, SULT4A1, YARS1, RP11-166J22.1, RP11-28P17.3, PRMT6, RPS15AP9, RP11-272G22.2, RP11-214N15.5, RP11-313E4.1, PODXL2, HMGA1P6, GPRASP2, RP13-346H10.2, ADCK2, DEAF1, RP11-305L7.5, ECEL1, SDE2, FANCI, PGAM1P2, TLX3, CYCSP48,
RPL7P5, NUP205, AK2, RP11-126D17.1, GSC, RP11-388B24.4, RP11-538P18.1, BEX4, PGK1P2, RP11-467N20.7, RP11-229A12.2, RPL34P33, KLHL14, RPL36AP6, RP11-204K16.1, PGM1, RPSAP28, TIMCC, BRWD1P1, DONSON, RP11-147K6.2, AC099535.4, KRT8P5, VARS2, SAR1AP1,
AC006445.6, RPSAP11, GAPDHP44, CTB-85P21.1, FTH1P5, MMD2, CDV3P1, RP11-543E8.2, CNN2P10, TBPL2, KHDRBS1, CTD-2313D3.1, FOXN4, CTC-260E6.2, EPHA6, PAGE4, RP11-1029M24.1, AIFM1, RP11-44N17.1, RP11-759L5.2, AC114755.4, RP11-543B16.2, GAPDHP29, RP11-571E6.1, ELP1,
ACTR3P3, RPS23P7, ACTN4P1, RPL29, HAPLN2, RP4-803A2.1, GJA6P, ABCA3, PHGDH, RP11-343B5.1, HIRIP3, FAM199X, EEF2, PKMP4, POTEJ, MPI, FANCD2, PRKAR1AP1, DIS3, RP11-104D3.2, ENHO, AC092573.2, ASS1P6, MST1, PNCK,
HIC2, GAPDHP63, RP11-761N21.2, PPP1R14BP2, SMTNL2, RPL17P51, EEF1A1P7, EEF1A1P24, DCLRE1A, ADAM11, FAM50A, RPL4P4, RP11-8J9.5, TUBB4BP7, TSC22D3, RRP1B, MGAT3, RPS7P6, TUBB8P6, DOCK3, FEN1, SEPHS2, TMUB1, PTP4A1P2, SCML2

Transcription factor: CDX2 (caudal type homeobox 2)
